Organism: Drosophila melanogaster
Source: FlyEnrichr library GO Biological Process GeneRIF Predicted zscore
Set type: genes predicted for the term from their co-expression with genes already linked to it

Genes (111):
- brp (bruchpilot)
- Hs3st-A (Heparan sulfate 3-O sulfotransferase-A)
- Eip75B (Ecdysone-induced protein 75B)
- Mkp3 (Mitogen-activated protein kinase phosphatase 3)
- Tob (Transducer of ERBB2)
- Rab3 (Rab3)
- Nlg2 (Neuroligin 2)
- Oamb (Octopamine receptor in mushroom bodies)
- cmpy (crimpy)
- Mkk4 (MAP kinase kinase 4)
- Dop1R2 (Dopamine 1-like receptor 2)
- Dh44-R1 (Diuretic hormone 44 receptor 1)
- Synj (Synaptojanin)
- miple1 (midkine and pleiotrophin 1)
- Syt4 (Synaptotagmin 4)
- Appl (beta amyloid protein precursor-like)
- 2mit (2mit)
- Nplp1 (Neuropeptide-like precursor 1)
- Nlg3 (Neuroligin 3)
- Aplip1 (APPL-interacting protein 1)
- Snap25 (Synaptosomal-associated protein 25kDa)
- aPKC (atypical protein kinase C)
- Syx1A (Syntaxin 1A)
- eIF4EHP (eukaryotic translation initiation factor 4E homologous protein)
- NPFR (Neuropeptide F receptor)
- ktub (king tubby)
- Ten-a (Tenascin accessory)
- 5-HT2B (5-hydroxytryptamine (serotonin) receptor 2B)
- Dscam2 (Down syndrome cell adhesion molecule 2)
- toy (twin of eyeless)
- 14-3-3zeta (14-3-3zeta)
- CASK (CASK)
- jeb (jelly belly)
- unc-13 (unc-13)
- Pur-alpha (Purine-rich binding protein-alpha)
- alphaSnap (alpha Soluble NSF attachment protein)
- S6kII (Ribosomal protein S6 kinase II)
- Hr51 (Hormone receptor 51)
- shep (alan shepard)
- pan (pangolin)
- fwe (flower)
- Nrx-1 (Neurexin 1)
- Pka-C1 (Protein kinase, cAMP-dependent, catalytic subunit 1)
- TkR86C (Tachykinin-like receptor at 86C)
- Octalpha2R (alpha2-adrenergic-like octopamine receptor)
- Dop1R1 (Dopamine 1-like receptor 1)
- bchs (blue cheese)
- NPF (neuropeptide F)
- Drep4 (DNA fragmentation factor-related protein 4)
- Schip1 (Schwannomin interacting protein 1)
- Lar (Leukocyte-antigen-related-like)
- nSyb (neuronal Synaptobrevin)
- elav (embryonic lethal abnormal vision)
- RabX4 (RabX4)
- Zyx (Zyxin)
- Klp64D (Kinesin-like protein at 64D)
- AGO1 (Argonaute-1)
- Ddc (Dopa decarboxylase)
- TyrR (Tyramine receptor)
- Ace (Acetylcholine esterase)
- ctp (cut up)
- shi (shibire)
- Plc21C (Phospholipase C at 21C)
- Scgbeta (Sarcoglycan beta)
- unc-104 (uncoordinated-104)
- sr (stripe)
- sNPF (short neuropeptide F precursor)
- dnc (dunce)
- rut (rutabaga)
- 5-HT7 (5-hydroxytryptamine (serotonin) receptor 7)
- Suv3 (Suv3 helicase)
- Actbeta (Activin-beta)
- Syn (Synapsin)
- Rbp (RIM-binding protein)
- Rop (Ras opposite)
- TBPH (TAR DNA-binding protein-43 homolog)
- Nep3 (Neprilysin 3)
- Rbfox1 (RNA-binding Fox protein 1)
- CaMKII (Calcium/calmodulin-dependent protein kinase II)
- Gfrl (Glial cell line-derived neurotrophic family receptor-like)
- Shal (Shaker cognate l)
- wdb (widerborst)
- mGluR (metabotropic Glutamate Receptor)
- Lrp4 (LDL receptor related protein 4)
- pHCl-1 (pH-sensitive chloride channel 1)
- mei-P26 (meiotic P26)
- beat-Ia (beaten path Ia)
- tow (target of wingless)
- pre-mod(mdg4)-AD (pre-mod(mdg4)-AD)
- pum (pumilio)
- pigs (pickled eggs)
- Rab2 (Rab2)
- fuss (fussel)
- Galphao (G protein alpha subunit o)
- Sema1a (Semaphorin 1a)
- Sh (Shaker)
- GABPI (beta4GalNAcTB pilot)
- Lis-1 (Lissencephaly-1)
- Dap160 (Dynamin associated protein 160)
- Syt1 (Synaptotagmin 1)
- hook (hook)
- 5-HT1A (5-hydroxytryptamine (serotonin) receptor 1A)
- Dlip3 (Dorsal interacting protein 3)
- CCHa1-R (CCHamide-1 receptor)
- AstC-R2 (Allatostatin C receptor 2)
- Pvf3 (PDGF- and VEGF-related factor 3)
- fred (friend of echinoid)
- FMRFaR (FMRFamide Receptor)
- dimm (dimmed)
- Cow (Carrier of Wingless)
- Hs3st-B (Heparan sulfate 3-O sulfotransferase-B)

Gene list: drinking behavior (GO:0042756)
